Disease: bronchiolitis
Species: Homo sapiens
Database: Alliance of Genome Resources disease annotations
Description: A lung disease that is an inflammation of the bronchioles, the smallest air passages of the lungs. It is caused by viruses and bacteria. The disease has symptom cough, has symptom wheezing, has symptom shortness of breath, has symptom fever, has symptom nasal flaring in infants and has symptom bluish skin due to lack of oxygen.
Identifier: DOID:2942
Synonyms: bronchiolitides
Parent terms: is a bronchitis; is a lung disease
Child terms with annotated genes: bronchiolitis obliterans (28)
Evidence codes: IAGP association of genotype and phenotype; IDA direct assay; IEP expression pattern

Associated genes (13):
- ADRB2 (adrenoceptor beta 2): implicated, IDA PMID:17687719
- CCL11 (C-C motif chemokine ligand 11): marker, IEP PMID:17297249
- CD40 (CD40 molecule): marker, IEP PMID:19470255
- CDHR3 (cadherin related family member 3): implicated, IAGP PMID:39299705
- CRP (C-reactive protein): marker, IEP PMID:21284715
- HLA-B (major histocompatibility complex, class I, B): implicated, IAGP PMID:9731015
- IL17A (interleukin 17A): implicated, IAGP PMID:20437253
- IL1B (interleukin 1 beta): marker, IEP PMID:8608647
- IL1RN (interleukin 1 receptor antagonist): marker, IEP PMID:8608647
- MBL2 (mannose binding lectin 2): implicated, IAGP PMID:15249448
- MUC5AC (mucin 5AC, oligomeric mucus/gel-forming): marker, IEP PMID:15364771
- MUC5B (mucin 5B, oligomeric mucus/gel-forming): implicated, IAGP PMID:15709052
- TAP2 (transporter 2, ATP binding cassette subfamily B member): implicated, IAGP PMID:10323341

Shown not to apply (1):
- GC (GC vitamin D binding protein): not implicated, IAGP PMID:11757623

Further genes annotated to more specific terms (26):
- CSF2 (colony stimulating factor 2)
- MMP9 (matrix metallopeptidase 9)
- CCL7 (C-C motif chemokine ligand 7)
- CCL17 (C-C motif chemokine ligand 17)
- EDN1 (endothelin 1)
- IL13 (interleukin 13)
- TNFRSF1A (TNF receptor superfamily member 1A)
- CCL2 (C-C motif chemokine ligand 2)
- MUC1 (mucin 1, cell surface associated)
- CXCL11 (C-X-C motif chemokine ligand 11)
- NOS3 (nitric oxide synthase 3)
- GZMB (granzyme B)
- CCL22 (C-C motif chemokine ligand 22)
- CXCL10 (C-X-C motif chemokine ligand 10)
- CCL5 (C-C motif chemokine ligand 5)
- CD86 (CD86 molecule)
- SCGB1A1 (secretoglobin family 1A member 1)
- TLR9 (toll like receptor 9)
- IL4 (interleukin 4)
- FOXP3 (forkhead box P3)
- CXCL9 (C-X-C motif chemokine ligand 9)
- TNFRSF1B (TNF receptor superfamily member 1B)
- NOD2 (nucleotide binding oligomerization domain containing 2)
- SFTPD (surfactant protein D)
- ACE (angiotensin I converting enzyme)
- NOS2 (nitric oxide synthase 2)
